Organism: Homo sapiens
Source: Gene Ontology annotations
Aspect: molecular function
Evidence codes: IBA biological aspect of ancestor; IDA direct assay; IEA electronic annotation

Genes annotated directly (2):
- ASIC2 (acid sensing ion channel subunit 2): enables, IDA PMID:10842183; IBA; IEA
- ASIC3 (acid sensing ion channel subunit 3): enables, IDA PMID:10842183; IDA PMID:9744806; IDA PMID:9886053; IBA

GO term: pH-gated sodium channel activity
A gated channel activity that enables the transmembrane transfer of a sodium ion by a channel that opens in response to a change in pH.
Identifier: GO:0160125
Parent terms: is a ligand-gated sodium channel activity; is a pH-gated monoatomic ion channel activity
